# Hartnup disease

Organism: Drosophila melanogaster
Source: Alliance of Genome Resources disease annotations
Evidence codes: IEA electronic annotation

An amino acid metabolic disorder that is caused by abnormalities of the renal tubules and is characterized especially by aminoaciduria involving only monocarboxylic monoamines, a dry red scaly rash, and episodic muscular incoordination due to the effects of the disease on the cerebellum.

Associated genes (2):
- CG43066 (uncharacterized protein): implicated via orthology, IEA based on SLC6A19 (Hsa), Slc6a19 (Mmu)
- CG10804 (uncharacterized protein): implicated via orthology, IEA based on SLC6A19 (Hsa), Slc6a19 (Mmu)

Identifier: DOID:1060
Synonyms: aminoaciduria, Hartnup type; deficiency of tryptophan oxygenase; Hartnup disorder; HND; neutral 1 amino acid transport defect; neutral amino acids transport disorder
Parent terms: is a Renal Aminoacidurias; is a Metabolic Brain Diseases, Inborn; is a Amino Acid Transport Disorders, Inborn; is a amino acid metabolic disorder
